nsrR iModulon
Salmonella enterica Typhimurium LT2, iModulonDB, dataset core

Regulator: nsrR
Category: Uncharacterized
Overlap with the known regulon: precision 7%, recall 83%
Method: independent component analysis of an RNA expression compendium
Expression variance explained: 0.16%

Member genes:
- hcr (STM0936): NADH oxidoreductase for hcp gene product [Energy production and conversion]
- hcp (STM0937): hybrid cluster protein [Energy production and conversion]
- STM1808: putative cytoplasmic protein [Inorganic ion transport and metabolism]
- hmpA (STM2556): dihydropteridine reductase 2 [Energy production and conversion]
- ygbA (STM2860): putative cytoplasmic protein [Function unknown]
- ytfE (STM4399): putative cell morphogenesis [Cell cycle control, cell division, chromosome partitioning]
